Gene set: MP:0009399 increased skeletal muscle fiber size
Species: Mus musculus
Database: Enrichr library MGI Mammalian Phenotype 2017
Set type: genes associated with a phenotype

Genes (16):
Cav2, Des, Dmd, Dnm2, Itga7, Magel2, Mmp14, Mstn, Myh4, Nr1d1, Plec, Scn4a, Sgcg, Smn1, Trim55, Trim63
